Gene list: SNRK human kinase ARCHS4 coexpression
Species: Homo sapiens
Database: Enrichr library ARCHS4 Kinases Coexp
Set type: genes whose expression correlates most with the named gene across public RNA-seq samples
Resource: http://amp.pharm.mssm.edu/archs4

Genes (299):
SPOPL, RASSF3, CD300LB, ARAP2, TAGAP, FLI1, RASSF5, MEFV, PLCB2, APAF1, KIAA0040, ARHGAP4, CASP4, DOCK8, HLA-B, RCSD1, CCR3, BTG1, LCP1, PELI1, THEMIS2, CD93, NLRC4, FGR, IRAK3,
ADGRG3, SELL, HERC1, VAV1, MEGF9, TRAPPC10, CCDC88B, MYO1F, NFAM1, SYNE3, PTPRC, CYBB, ZAP70, RBL2, AGO4, GIMAP1, IL10RA, CARD8, PICALM, HLA-E, NIBAN1, DOCK10, LNPEP, STK4, LIPN,
NAMPT, GIMAP5, GOLGA5P1, CXCR2, HAPSTR1, FGD3, GLT1D1, STARD5, CTB-133G6.1, OGT, FCGR3B, PDE4B, STEAP4, RASGRP4, SPATA20P1, INPP5D, VSIR, CHST15, PTPRJ, VNN2, ACAP2, CORO7, PIK3IP1, BLTP1, MAP3K2,
LRCH4, ZDHHC18, JAK1, LYST, APBB1IP, TLR8, MPEG1, PSTPIP1, CFP, TAP2, IL7R, CELF2, STK10, GCA, GPSM3, IQSEC1, ZNF276, FMNL1, AC013264.1, RIPOR2, GIMAP8, STK17B, CYLD, GAB2, ADGRE3,
RNF149, CLEC7A, ARHGAP30, ARHGEF1, ITM2B, FCN1, IRF1, SETX, ITPKB, ZZEF1, LILRA2, ITSN2, GMIP, RASA3, CEACAM3, DNAH1, PIK3CD, TMC8, PLXNC1, SIRPB2, DEF6, DPEP2, STAT5B, CSF2RB, BST1,
WDR26, TRANK1, FAM78A, TREM1, KAT6A, PCNX1, FPR2, TLR6, NHSL2, SMAP2, DOCK11, FRAT1, AQP9, DYSF, SLC45A4, OGFRL1, S1PR4, PLEKHA2, BTN3A3, SAMHD1, RGS2, FGL2, DDX60L, XPO6, ARHGAP45,
WIPF1, TCP11L2, EMB, NCOA4, ADAM8, ATG16L2, JAML, PECAM1, ITK, MAPK14, SORL1, SLC12A6, MXD1, IGF2R, P2RY13, IQGAP1, TUT7, CPPED1, USP15, OSBPL8, IKZF1, PARP8, ADGRE5, ALOX5, ATXN7,
BACH1, MAP3K1, FAM53B, HCG27, KLF3, CYTIP, CDC42SE1, MCTP2, CLEC12A, SMIM35, TLR1, GRK2, SUN2, CCDC88C, CTD-2207O23.3, AKAP13, NCKAP1L, ATM, ZNF831, DENND3, RELL1, ARHGAP27, PRKCB, IL17RA, PIK3R1,
PPM1M, NLRC5, LCP2, ANKRD44, TMEM71, ARHGAP26, FYB1, CTSS, SEMA4D, NLRP1, PARVG, TMEM154, AOAH, CD28, MARF1, ITGA4, DDX17, STAT6, PBXIP1, ARRB2, LILRB3, C11orf21, SLFN5, MNDA, TNFRSF10C,
LILRA1, TLR4, SIRPB1, FPR1, CR1, RESF1, RORA, ARAP1, CYTH4, SPOCK2, BTN3A1, MYCBP2, IL6R, MKRN1, VCPIP1, RASSF2, WAS, PIK3R5, PTK2B, DPYD, INPP4A, SYNE1, DOCK2, NBEAL2, TLR2,
PRKCH, HCLS1, NCF2, TXNIP, ABTB1, RICTOR, UTRN, RNF166, IL16, GVINP1, CALCOCO1, APOL6, RP11-686D22.10, RASGRP2, ETS1, TGFBR2, EVI2A, ICAM3, PREX1, MBNL1, ADCY7, RASA2, AKNA, KDM7A, CFLAR,
CYTH1, GIMAP4, HECA, RASAL3, LYN, TRAF3IP3, CDKN1B, ARHGAP9, LRRK2, RNF169, SMCHD1, GBP2, KLF13, CASP8, VPS13C, RASGRP1, ATP11B, MAP3K3, FBXL5, ARHGAP25, MCL1, ITGAL, EVI2B, KLF2
